Organism: Xenopus laevis
Source: Alliance of Genome Resources disease annotations
Evidence codes: IEA electronic annotation

Associated genes (2):
- gja1.L (gap junction protein alpha 1 L homeolog): implicated via orthology, IEA based on GJA1 (Hsa)
- gja1.S (gap junction protein alpha 1 S homeolog): implicated via orthology, IEA based on GJA1 (Hsa)

Disease: autosomal recessive craniometaphyseal dysplasia
A craniometaphyseal dysplasia that has material basis in homozygous mutation in the GJA1 gene on chromosome 6q22.
Identifier: DOID:0080802
Synonyms: CMDR; craniometaphyseal dysplasia, autosomal recessive type
Parent terms: is a autosomal recessive disease; is a craniometaphyseal dysplasia; is a Crouzon syndrome
